Organism: Homo sapiens
Source: miEAA, MNDR precursor

microRNAs (415):
hsa-let-7b, hsa-let-7c, hsa-let-7d, hsa-let-7e, hsa-let-7g, hsa-let-7i, hsa-mir-100, hsa-mir-106a, hsa-mir-106b, hsa-mir-107, hsa-mir-10a, hsa-mir-10b, hsa-mir-1179, hsa-mir-1180, hsa-mir-1181, hsa-mir-1183, hsa-mir-1202, hsa-mir-1207, hsa-mir-122, hsa-mir-1224, hsa-mir-1227, hsa-mir-1228, hsa-mir-1229, hsa-mir-1231, hsa-mir-1234,
hsa-mir-1236, hsa-mir-1245a, hsa-mir-1245b, hsa-mir-1246, hsa-mir-1247, hsa-mir-1249, hsa-mir-1256, hsa-mir-1258, hsa-mir-125a, hsa-mir-126, hsa-mir-1260a, hsa-mir-1266, hsa-mir-127, hsa-mir-1271, hsa-mir-1273c, hsa-mir-1275, hsa-mir-1286, hsa-mir-1287, hsa-mir-1290, hsa-mir-1293, hsa-mir-1296, hsa-mir-1297, hsa-mir-1299, hsa-mir-1301, hsa-mir-1303,
hsa-mir-1305, hsa-mir-130a, hsa-mir-130b, hsa-mir-132, hsa-mir-1322, hsa-mir-1323, hsa-mir-133b, hsa-mir-134, hsa-mir-135b, hsa-mir-136, hsa-mir-137, hsa-mir-139, hsa-mir-140, hsa-mir-141, hsa-mir-142, hsa-mir-143, hsa-mir-144, hsa-mir-145, hsa-mir-1469, hsa-mir-146a, hsa-mir-146b, hsa-mir-1471, hsa-mir-147a, hsa-mir-147b, hsa-mir-148a,
hsa-mir-148b, hsa-mir-149, hsa-mir-150, hsa-mir-151a, hsa-mir-151b, hsa-mir-152, hsa-mir-154, hsa-mir-155, hsa-mir-15a, hsa-mir-15b, hsa-mir-17, hsa-mir-181c, hsa-mir-181d, hsa-mir-182, hsa-mir-1827, hsa-mir-183, hsa-mir-184, hsa-mir-185, hsa-mir-186, hsa-mir-187, hsa-mir-188, hsa-mir-18a, hsa-mir-18b, hsa-mir-1909, hsa-mir-190a,
hsa-mir-190b, hsa-mir-191, hsa-mir-1915, hsa-mir-192, hsa-mir-193a, hsa-mir-193b, hsa-mir-195, hsa-mir-196b, hsa-mir-197, hsa-mir-198, hsa-mir-199b, hsa-mir-19a, hsa-mir-200a, hsa-mir-200b, hsa-mir-200c, hsa-mir-202, hsa-mir-204, hsa-mir-205, hsa-mir-206, hsa-mir-208a, hsa-mir-208b, hsa-mir-20a, hsa-mir-20b, hsa-mir-21, hsa-mir-210,
hsa-mir-211, hsa-mir-2110, hsa-mir-212, hsa-mir-214, hsa-mir-215, hsa-mir-216a, hsa-mir-216b, hsa-mir-217, hsa-mir-22, hsa-mir-221, hsa-mir-222, hsa-mir-223, hsa-mir-224, hsa-mir-2355, hsa-mir-23a, hsa-mir-23b, hsa-mir-25, hsa-mir-26b, hsa-mir-27a, hsa-mir-27b, hsa-mir-28, hsa-mir-2861, hsa-mir-296, hsa-mir-297, hsa-mir-298,
hsa-mir-299, hsa-mir-29a, hsa-mir-29c, hsa-mir-300, hsa-mir-301a, hsa-mir-301b, hsa-mir-302a, hsa-mir-302b, hsa-mir-302c, hsa-mir-302d, hsa-mir-302e, hsa-mir-302f, hsa-mir-30a, hsa-mir-30b, hsa-mir-30d, hsa-mir-30e, hsa-mir-31, hsa-mir-3148, hsa-mir-3151, hsa-mir-3163, hsa-mir-3186, hsa-mir-3196, hsa-mir-32, hsa-mir-320a, hsa-mir-320e,
hsa-mir-323a, hsa-mir-323b, hsa-mir-324, hsa-mir-325, hsa-mir-326, hsa-mir-328, hsa-mir-330, hsa-mir-331, hsa-mir-335, hsa-mir-337, hsa-mir-338, hsa-mir-339, hsa-mir-33a, hsa-mir-33b, hsa-mir-340, hsa-mir-342, hsa-mir-345, hsa-mir-346, hsa-mir-34a, hsa-mir-34b, hsa-mir-34c, hsa-mir-361, hsa-mir-362, hsa-mir-363, hsa-mir-365a,
hsa-mir-365b, hsa-mir-367, hsa-mir-369, hsa-mir-370, hsa-mir-371a, hsa-mir-372, hsa-mir-373, hsa-mir-374a, hsa-mir-374b, hsa-mir-375, hsa-mir-376b, hsa-mir-376c, hsa-mir-377, hsa-mir-378a, hsa-mir-378b, hsa-mir-378c, hsa-mir-378e, hsa-mir-378f, hsa-mir-378g, hsa-mir-378h, hsa-mir-378i, hsa-mir-379, hsa-mir-381, hsa-mir-382, hsa-mir-383,
hsa-mir-384, hsa-mir-3940, hsa-mir-409, hsa-mir-410, hsa-mir-411, hsa-mir-421, hsa-mir-422a, hsa-mir-423, hsa-mir-424, hsa-mir-425, hsa-mir-4257, hsa-mir-429, hsa-mir-4306, hsa-mir-431, hsa-mir-432, hsa-mir-433, hsa-mir-448, hsa-mir-449a, hsa-mir-449b, hsa-mir-449c, hsa-mir-450b, hsa-mir-451a, hsa-mir-451b, hsa-mir-452, hsa-mir-454,
hsa-mir-455, hsa-mir-483, hsa-mir-484, hsa-mir-485, hsa-mir-487a, hsa-mir-487b, hsa-mir-488, hsa-mir-489, hsa-mir-490, hsa-mir-491, hsa-mir-492, hsa-mir-493, hsa-mir-494, hsa-mir-495, hsa-mir-497, hsa-mir-498, hsa-mir-499a, hsa-mir-499b, hsa-mir-500a, hsa-mir-500b, hsa-mir-501, hsa-mir-502, hsa-mir-503, hsa-mir-504, hsa-mir-505,
hsa-mir-506, hsa-mir-507, hsa-mir-508, hsa-mir-510, hsa-mir-511, hsa-mir-513b, hsa-mir-513c, hsa-mir-517a, hsa-mir-517c, hsa-mir-518b, hsa-mir-518c, hsa-mir-518e, hsa-mir-518f, hsa-mir-519b, hsa-mir-519c, hsa-mir-519d, hsa-mir-519e, hsa-mir-520a, hsa-mir-520b, hsa-mir-520c, hsa-mir-520d, hsa-mir-520e, hsa-mir-520f, hsa-mir-520g, hsa-mir-520h,
hsa-mir-522, hsa-mir-523, hsa-mir-524, hsa-mir-525, hsa-mir-526b, hsa-mir-527, hsa-mir-532, hsa-mir-539, hsa-mir-542, hsa-mir-544a, hsa-mir-544b, hsa-mir-545, hsa-mir-548b, hsa-mir-548c, hsa-mir-551a, hsa-mir-552, hsa-mir-557, hsa-mir-561, hsa-mir-564, hsa-mir-567, hsa-mir-569, hsa-mir-570, hsa-mir-571, hsa-mir-572, hsa-mir-574,
hsa-mir-575, hsa-mir-577, hsa-mir-582, hsa-mir-583, hsa-mir-584, hsa-mir-589, hsa-mir-590, hsa-mir-591, hsa-mir-592, hsa-mir-593, hsa-mir-595, hsa-mir-596, hsa-mir-598, hsa-mir-599, hsa-mir-600, hsa-mir-601, hsa-mir-602, hsa-mir-603, hsa-mir-605, hsa-mir-608, hsa-mir-610, hsa-mir-611, hsa-mir-612, hsa-mir-614, hsa-mir-615,
hsa-mir-616, hsa-mir-617, hsa-mir-619, hsa-mir-621, hsa-mir-622, hsa-mir-624, hsa-mir-625, hsa-mir-627, hsa-mir-628, hsa-mir-629, hsa-mir-630, hsa-mir-632, hsa-mir-633, hsa-mir-635, hsa-mir-636, hsa-mir-637, hsa-mir-638, hsa-mir-640, hsa-mir-641, hsa-mir-642a, hsa-mir-642b, hsa-mir-646, hsa-mir-647, hsa-mir-648, hsa-mir-650,
hsa-mir-652, hsa-mir-654, hsa-mir-655, hsa-mir-657, hsa-mir-658, hsa-mir-659, hsa-mir-660, hsa-mir-661, hsa-mir-662, hsa-mir-663a, hsa-mir-663b, hsa-mir-668, hsa-mir-671, hsa-mir-675, hsa-mir-708, hsa-mir-711, hsa-mir-718, hsa-mir-744, hsa-mir-758, hsa-mir-760, hsa-mir-765, hsa-mir-766, hsa-mir-767, hsa-mir-769, hsa-mir-873,
hsa-mir-874, hsa-mir-885, hsa-mir-922, hsa-mir-92b, hsa-mir-93, hsa-mir-933, hsa-mir-935, hsa-mir-938, hsa-mir-942, hsa-mir-944, hsa-mir-95, hsa-mir-96, hsa-mir-98, hsa-mir-99a, hsa-mir-99b

microRNA set: Trophoblasts
